Organism: Homo sapiens
Source: DSigDB
Evidence: text mining of abstracts

Genes named with it (2):
- GFAP (glial fibrillary acidic protein): PMID 22004615, 23406012, 23123923, 20149842, 20029988, 23361961
- RHO (rhodopsin): PMID 22589427, 23447057, 21547953, 19850833, 20029988, 21483783

Compound: 2-Aminohexanedioic acid
